regulation of double-strand break repair via homologous recombination
Mus musculus, Gene Ontology annotations

Any process that modulates the frequency, rate or extent of the error-free repair of a double-strand break in DNA in which the broken DNA molecule is repaired using homologous sequences.

Identifier: GO:0010569
Parent terms: is a regulation of DNA recombination; is a regulation of double-strand break repair
Regulates: regulates double-strand break repair via homologous recombination
Child terms with annotated genes: positive regulation of double-strand break repair via homologous recombination (48); negative regulation of double-strand break repair via homologous recombination (30)
Aspect: biological process
Evidence codes: IBA biological aspect of ancestor; IEA electronic annotation; IMP mutant phenotype; ISO sequence orthology; ISS sequence or structural similarity

Genes annotated directly (11):
- Fignl1 (fidgetin-like 1): involved in, ISO
- Shld2 (shieldin complex subunit 2): involved in, IBA
- Rad51ap1 (RAD51 associated protein 1): involved in, ISS; ISO
- Shld3 (shieldin complex subunit 3): involved in, IEA
- Rtel1 (regulator of telomere elongation helicase 1): involved in, ISS; IBA; IEA; ISO
- Ppp4r2 (protein phosphatase 4, regulatory subunit 2): involved in, ISS; ISO
- Zfp365 (zinc finger protein 365): involved in, ISS; IBA; IEA; ISO
- Terf2ip (telomeric repeat binding factor 2, interacting protein): involved in, IMP PMID:20339076
- Tex15 (testis expressed gene 15 meiosis and synapsis associated): acts upstream of or within, IMP (regulates double-strand break repair via homologous recombination) PMID:18283110 | involved in, IEA; IBA
- Kdm1a (lysine (K)-specific demethylase 1A): acts upstream of or within, ISO PMID:24217620
- Usp51 (ubiquitin specific protease 51): involved in, IEA; ISO

Genes annotated directly: involved in, ISS; IEA; ISO (7):
Chek1 Ppp4c Rad51 Rpa2 Setd2 Sirt6 Spidr

Further genes annotated to more specific terms (69):
C1qbp, Yeats4, Uchl3, Radx, Mrgbp, Morf4l1, Ing3, Smchd1, Timeless, Kat5, Mad2l2, Hdgfl2, Ep400, Morf4l2, Parp1, Atm, Ubqln4, Blm, Trrap, Meaf6, Abl1, Plk1, Crebbp, Actl6a, Shld1,
Was, Epc2, Mbtd1, Actb, Recql5, Rnf126, Firrm, Khdc3, Pias4, Vps72, Fus, Uchl4, Rnf8, Ruvbl2, Rif1, Polq, Prmt1, Helb, Brd8, Csnk2a1, Mrnip, Skp2, Ruvbl1, Wdr48, Wrap53,
Parpbp, Fbh1, H2ax, Arid2, Cgas, Actr2, Gfi1, Dmap1, Mdc1, Ooep, Klhl15, Trp53bp1, Peli1, Fancb, Ercc6, Kmt5a, Senp3, Epc1, Helq
